Halorhodospira halophila: curated Gene Ontology annotations
Source: UniProt-GOA
Evidence codes: IPI physical interaction

identical protein binding (molecular function, GO:0042802)
- pyp (Photoactive yellow protein): enables, IPI with UniProtKB:P16113 PMID:16855050
